positive regulation of calcium ion transport
Danio rerio, Gene Ontology annotations

Any process that activates or increases the frequency, rate or extent of the directed movement of calcium ions into, out of or within a cell, or between cells, by means of some agent such as a transporter or pore.

Identifier: GO:0051928
Synonyms: positive regulation of calcium transport; up regulation of calcium ion transport; up-regulation of calcium ion transport; upregulation of calcium ion transport
Parent terms: is a positive regulation of monoatomic ion transport; is a regulation of calcium ion transport
Regulates: positively regulates calcium ion transport
Child terms with annotated genes: positive regulation of calcium ion transmembrane transport (2)
Aspect: biological process
Evidence codes: ISS sequence or structural similarity

Genes annotated directly (1):
- orai1b (ORAI calcium release-activated calcium modulator 1b): involved in, ISS

Further genes annotated to more specific terms (2):
- aplnra (apelin receptor a)
- aplnrb (apelin receptor b)
